Phenotype: normal histone H3-K18 acetylation at protein coding gene during vegetative growth
Species: Schizosaccharomyces pombe
Database: PomBase single-locus phenotype annotations
Description: A cellular process phenotype observed in the vegetative growth phase of the life cycle in which acetylation of lysine at position 18 of histone H3 in regions containing protein-coding genes is normal (i.e. indistinguishable from wild type).
Identifier: FYPO:0007221
Synonyms: normal histone H3-K18 acetylation at protein-coding gene during vegetative growth; normal histone H3K18 acetylation at protein coding gene during vegetative growth
Parent terms: is a normal histone acetylation during vegetative growth

Genes whose perturbation gives this phenotype (1):
- mst2 (histone acetyltransferase Mst2): mst2delta (deletion, Western blot assay) PMID:31260531
